Phenotype: abnormal brain ependyma motile cilium physiology
Species: Mus musculus
Database: Mouse Genome Informatics, Mammalian Phenotype annotations of single-gene genotypes
Description: any functional anomaly of the tiny, motile hair-like projections from the epithelial cells that line the ventricles in the brain, which beat in concert and to move cerebrospinal fluid
Identifier: MP:0011069
Parent terms: is a abnormal ependyma motile cilium physiology

Genes whose perturbation gives this phenotype (17):
- Dnaaf11 (dynein axonemal assembly factor 11): Dnaaf11<tm1.2Hmd>/Dnaaf11<tm1.2Hmd> PMID:27353389
- Ulk4 (unc-51-like kinase 4): Ulk4<tm1a(KOMP)Wtsi>/Ulk4<tm1a(KOMP)Wtsi> PMID:27445138
- Ak9 (adenylate kinase 9): Ak9<em1Mdj>/Ak9<em1Mdj> PMID:38100419; Ak9<em1Mdj>/Ak9<+> PMID:38100419
- Rsph9 (radial spoke head 9 homolog (Chlamydomonas)): Rsph9<em1Jwji>/Rsph9<em1Jwji> PMID:32709945
- Hydin (HYDIN, axonemal central pair apparatus protein): Hydin<hy3-Tg(Bdnf)459Ove>/Hydin<hy3-Tg(Bdnf)459Ove> PMID:18250199
- Clxn (calaxin): Clxn<tm1.1Osb>/Clxn<tm1.1Osb> PMID:31240264
- Dnaaf5 (dynein, axonemal assembly factor 5): Dnaaf5<em1Slb>/Dnaaf5<em1Slb> PMID:37104040
- Cfap54 (cilia and flagella associated protein 54): Cfap54<Gt(IST10309B2)Tigm>/Cfap54<Gt(IST10309B2)Tigm> PMID:26224312
- Efhc1 (EF-hand domain (C-terminal) containing 1): Efhc1<tm1Kzy>/Efhc1<tm1Kzy> PMID:19147686
- Ccdc39 (coiled-coil domain containing 39): Ccdc39<prh>/Ccdc39<prh> PMID:29317443
- Drc4 (dynein regulatory complex subunit 4): Gas8<Gt(CH0760)Wtsi>/Gas8<Gt(CH0760)Wtsi> PMID:27472056
- Arl6 (ADP-ribosylation factor-like 6): Arl6<tm2Vcs>/Arl6<tm2Vcs> PMID:22139371
- Dnaaf4 (dynein axonemal assembly factor 4): Dnaaf4<b2b811.1Clo>/Dnaaf4<b2b811.1Clo> PMID:23872636; Dnaaf4<tm1.2Jjlo>/Dnaaf4<tm1.2Jjlo> PMID:23872636
- Dnaaf2 (dynein, axonemal assembly factor 2): Dnaaf2<tm1.1Mkis>/Dnaaf2<tm1.1Mkis> PMID:23525783
- Pdcd6ip (programmed cell death 6 interacting protein): Pdcd6ip<tm1.2Adz>/Pdcd6ip<tm1.2Adz> PMID:27336173
- Hoatz (HOATZ cilia and flagella associated protein): Hoatz<em1Seta>/Hoatz<em1Seta> PMID:32248064
- Zmynd10 (zinc finger, MYND domain containing 10): Zmynd10<tm1(KOMP)Wtsi>/Zmynd10<tm1(KOMP)Wtsi> PMID:29601588
